Transcription factor: ZFP42 (ZFP42 zinc finger protein)
Species: Homo sapiens
Database: ChEA3 tissue library, osteoblast
Content: genes co-expressed with the factor in samples of this tissue

Co-expressed genes (300):
CHAT, SPINK5, TMEM63C, SLC18A3, CTD-2544L4.1, PGBD4P8, LHX8, TM6SF1, CALCR, SH2D3C, CLSTN2, MMP23B, C1orf87, RNASEH1P2, DCHS2, PCDHA7, DDX11L16, PKP2, RNASEH1P1, PCDHAC1, MMRN1, F2RL2, GP1BB, COL4A5, RP3-497J21.1,
FBP2, GPR63, PKIB, ATP2B3, RP11-578F21.10, CALY, YRDCP1, COL4A6, PCDHB2, TACSTD2, CACNA1H, LAMP3, TBX1, TLL1, PCDHA8, DMD, FCGBP, CLUHP4, SHC2, RP11-288C17.1, HACD2, ACHE, BMS1P13, STK10, PCDHA14,
ALOX5AP, MIOX, ST6GAL2, SOWAHB, ESX1, F2R, AL031664.1, RP11-326C3.4, AP000304.12, PCDHA12, LCN12, CACNA1B, FBN2, FP325317.1, SLC30A8, B4GALNT4, ADGRG4, DYSF, PAPPA, BFSP1, HES4, OR51E1, BRSK2, SFRP2, KCNK3,
RP11-17M15.2, BMS1P10, EXOC3L2, NDST3, SYT16, INPP5F, GLP2R, PCDHA11, CDX1, DCAF8L2, RAB11FIP1, SINHCAFP1, KCNH8, TFAP2B, EPHX3, FBLL1, RASGRP2, C2CD4C, COL18A1, SETP3, KRT8, NKX6-2, ADA2, SYT8, DLX1,
RGPD1, SLC6A10P, OR2A14, OR7E1P, RGPD2, BMS1P9, IGFBP7, AC133551.1, GYG1P2, RPL23AP73, AC136616.1, LCN9, AFAP1L2, TP53TG3F, TGFBR3L, IFITM5, CH507-254M2.5, MDFI, TLR9, TRIML2, GOLGA8S, OR13D3P, DDX11L9, PCDHA2, PCDHA5,
FTLP17, TFEB, IMMP1LP3, DNM1P34, SUCNR1, BMS1P8, TP53TG3B, GLRA4, RPL9P25, ABCB1, RASSF4, SFT2D3, THA1P, OLAH, PPIAP13, CICP3, ITIH3, TGFB2, PPP1R3A, ISYNA1, CCR9, SPARCL1, HIF3A, RP11-550F7.1, IL31RA,
TRIM71, RPL24P8, COL9A2, MIR1915HG, CSPG4P13, NLRP2, DDX11L5, ZNF467, RP11-740C1.2, YPEL2, FILIP1L, SP8, GOLGA8K, LRIT2, FAR2P4, AC087650.1, MPP7, EDN2, MIA, NPY1R, CCL3P1, VN2R10P, BBOX1, ANXA3, SERPINA3,
IGSF1, BNIP3P4, DOC2GP, RASA4CP, RP11-588L15.1, AMN, CTD-2015B23.2, H2BC27P, RP11-395L14.13, DNM3, MAGEL2, RP11-460E7.8, RP11-63E16.1, AP000619.5, RP11-462H3.2, TMEM125, ZFP57, RP11-89K11.1, OC90, TJP3, CA15P1, RPL29P33, MED15P8, DPPA4, MOV10L1,
GPAA1P2, LGI3, CBY2, UGT2A1, TP53TG3, SPON2, HMGB1P4, RP11-347C12.8, AC104131.1, CTD-3051L14.13, CABLES1, PNMT, CSPG4, KRTAP5-1, PCDHA3, PVALEF, RP11-366M4.17, SAP18P2, NPIPA3, MMP23A, KLHL30, GLT8D2, FBLIM1, TRIM67, RPL21P5,
RP11-14I2.2, SLC5A2, NF1P8, CLDN6, MRPL57P8, RP1-139D8.6, SERPINF2, RP11-460N11.2, RP11-329A14.1, KRT18P3, OBSCN-AS1, S100A7, STYXL2, RP11-419C19.1, SFMBT2, FIBIN, DUX4L26, NPM1P12, MYADML2, B3GNT5, PRDM11, KLHL4, PCDHAC2, RBM48, RP11-710M11.1,
GNA14, SLC13A1, GPR26, AC010091.1, ITGB4, RP11-1167A19.6, E2F6P4, JUND, TRIML1, LRRC47, BNIP3P9, SNX18P4, SLC17A1, AC022153.1, RP11-182J1.14, DUSP22, PRKCE, PCDHA6, C11orf71, HMGN1P37, AMY1B, OXCT1, WDR72, ZNF579, EVA1B,
HERC2P11, OR5B12, RP11-1223D19.5, CDC27P2, ATE1OSP, PCDHA10, RP11-445P17.6, CDC42EP5, AC255361.1, RPS2P7, POM121L8P, LRATD2, MAMDC2, CLDN1, ITM2C, SH2D1A, AKAP5, SPSB1, CEACAMP1, CES1, SNRPN, ZNF358, FZD2, TP53TG3C, RP11-20O24.1
